Organism: Homo sapiens
Source: ChIP-Atlas target genes
Method: ChIP-seq peaks within 1 kb of the transcription start site, averaged over public experiments; at most 1,000 genes are listed

Genes ranked by mean peak score (1000):
NRARP MTF2 REST FAM227A CBY1 SACS SOX6 PIPOX NTMT2 DNMBP NDUFB5 MRPL47 HMGB1 PTMA NRG1 HDAC9 SRRM4 OBI1 PRICKLE1 FUZ SNRPN GRK6 FLAD1 NOTCH1 PLPP2
IFRD1 DDX17 GSN MED12 HESX1 ETV1 CRIPTO VENTX PMEPA1 NADK PSMD9 HPD WFDC8 ZNF343 CELF3 FGD4 ZSCAN2 ARID2 CER1 PHF5A ACO2 GADD45G IER5L DNMT3B DAGLB
CNPY1 MTRNR2L8 LIN28B NANOG KMT2B FBP1 PPP1R16B ETV4 MTRNR2L2 CYTH2 IQCH AAGAB ESRP1 FBXL19 RIF1 GIMAP5 KIFBP TMCC1 FBXO40 ITPRIP FZD2 HGS ARL16 BFSP1 ZFC3H1
CCDC169-SOHLH2 CCDC169 THAP2 LRRTM3 PDPN CCT2 USP44 GPSM3 CEP41 NDUFS5 ZNF532 SPIC WBP1L CAPRIN1 FGFR2 TNRC18 PDCL CDC14B TUBB DHX32 ZNF775 DGLUCY MCCC1 EEF1A1 SLC2A14
GDF3 RFX4 LRRTM4 ARIH1 SFRP2 WDFY2 TIMP4 TES KDM2A ADA2 TJP2 DDX3X NEBL CARHSP1 FOXP1 ZNF304 GET3 DST SASH1 PGK1 AK4 SPRY4 CAMTA1 SINHCAF SNAPC3
DUSP12 WDR49 PLEKHG1 AHCYL2 H3-3B TNC TOMM40 FAM120B TBC1D16 NDST1 ACVR1 UGT1A6 C20orf96 UFD1 CDC45 MACROH2A1 WNT5B RTBDN PDIA4 CHD6 ALDH7A1 ANK2 VANGL2 SIX2 ST18
PXMP4 SLC7A5 KDM3A ZNF195 AASDH SGMS2 AUH SRSF7 VOPP1 SLC33A1 PITPNM2 KCNN2 OSBPL1A SLC25A36 DPPA4 SLFN12 CCDC92 CCN2 MSANTD4 DICER1 FOXO6 MARCKS CFL1 KLF7 PRRC2B
NUP160 NRCAM DISP3 WDR36 ZSCAN9 SLC16A13 TESK2 GCNT2 TMUB2 CDH10 VASH2 WDR74 CFLAR CFAP20 EPB41L1 ZNF428 SHF PIK3R3 OGA BRINP2 PALM2AKAP2 KRTAP3-1 ETV6 STMN1 TRMT2A
RANBP1 ADAMTS16 KLF5 DACT3 UBQLN4 F11 HSPH1 POLB CELSR3 SYNCRIP CNGA1 CTNND2 RGS3 DHX8 DPP3 KCNIP4 TACC2 ACSL1 LAMTOR2 RASAL2 CD2BP2 LINGO1 HES5 HMGN1 ANAPC15
ZBTB45 CSRNP2 PIN4 ZNF202 KNTC1 ERMN MBOAT2 HOXB1 SH3GL3 ESRRA GADD45A CP TIAL1 SLCO5A1 PLCH1 ISL2 PIF1 C22orf39 SMAD3 VEZT FGD6 TRDMT1 CD200 LLGL1 CHN2
GEMIN7 LIN28A EMC9 TUT1 OAZ2 SLC25A11 RNF167 DCLK1 ARHGAP42 YLPM1 PPME1 C2CD3 WASF1 CDC40 CEP170 PPP1R18 KLHL24 SDCCAG8 FAM153B G3BP1 CCL2 ZNF140 SLC10A2 NEDD9 RNF213
RAB30 TCHP ARID5A EMSY CNR2 CAAP1 ST6GAL1 CTTNBP2NL F11R JUP ZFAND3 SFPQ SP5 SNX16 CEP63 ANAPC13 RAD54B PLAGL1 ZFYVE1 GOLGB1 ZNF627 TLX3 BORCS6 H4C15 H4C14
SET FAM181A ZSWIM4 MEF2C LIMCH1 ETFB ITGB1 ZDHHC5 STK32C LRRC27 KRT8 IFIT3 ZBTB40 DHRS3 LYPD1 ERGIC2 YEATS2 SPATA12 EGR3 CLCF1 EP300 CCDC167 TMEFF1 PES1 PCYT1B
MATCAP1 HEXIM2 THEM4 SAXO1 RRAGA PWWP2A AKIRIN1 ADRM1 IL17RD ACCS RNF19A ATAT1 TRPM3 PCDHB8 E2F7 POLDIP3 MDK TSLIG1 RBBP4 C1R HNRNPDL FSBP CNP NSA2 GFM2
CIROZ ZNF318 CCDC88A ADAR TSNAXIP1 RANBP10 JAG1 HLTF IL23A ENOPH1 TIA1 SMIM14 ZNF37A MOSPD3 HSPA13 ZBTB6 MANSC1 TCN2 IPO11 HBP1 DTNA NKIRAS1 ARF4 RPL27 FAT1
ABCB8 GXYLT2 CNN3 ZCCHC12 GSPT2 SENP8 MYO9A SYNPO2 LPCAT4 TRIM22 ZNF358 PSMB7 YWHAQ RBBP6 CNKSR3 AFF1 ACTR1A JPT1 SLC2A11 PDP1 SPAG9 ZNF469 RGPD2 RGPD1 OARD1
NFYA TRAK2 STRADB PCDHB5 SPAG4 PDE4D STOX2 SYTL2 AKAP9 PIMREG LCOR RNF43 EXOC5 AP5M1 PELI1 ADNP ESR1 TCF4 GDF5 CEP250 NFE2 BBS7 WBP11 C12orf60 MMACHC
H2AZ2 CCDC163 CPVL TSGA10IP UQCRQ GDF9 SPHK2 IP6K2 CDK5R1 FILIP1L ABAT LPP GALNT8 CLEC9A HACL1 BTD ZNF763 RRBP1 AMOTL2 GFRA1 ZNF106 HIP1R RSF1 AAMDC VGF
TNFRSF21 PSME3IP1 INKA2 ID1 CDK12 DLG2 SLCO4C1 PKNOX2 KLHL4 POLR3E SIRT4 TMPRSS7 SPHK1 MMP10 RSPH14 RSPRY1 DLX5 ERBB2 CALD1 HEBP2 YJU2B TFDP2 PRM3 SCOC ZNF254
PER2 ASMTL RASSF8 SYBU ZNF649 PTCD2 MRPS27 ZCCHC8 ZCCHC14 STAG3 GPC2 TMT1A RIMBP2 ZNF608 SMARCB1 SOX5 NASP MAP2K5 C11orf58 MAP3K9 PCDHGC4 INSM1 PBLD HNRNPH3 TINAGL1
RCOR1 PCDHB13 RFFL PAIP2 BLOC1S4 ARHGEF37 DERA SUCLA2 GRHL2 PTGS1 PYDC5 IFI16 EGFR KLHL5 KLF17 IREB2 ELOVL5 ZNF506 TLE3 DPPA2 PRR5L DNM1L SDHD TBC1D17 AKT1S1
PROM1 TUT7 DDX5 ATAD2 DNM2 INTS9 HMBOX1 AFAP1 RIMKLB C6orf132 ZBTB18 BCL9 CCNG2 ZBTB26 SNX27 RBMX PAG1 HNRNPUL1 YWHAG PDE4B G3BP2 CCDC146 TTF2 FAM220A KIF21A
LOC389199 RPL15 IFTAP MS4A12 HEXIM1 LTBP1 COPS7A RAP1A MIDN TBC1D31 POU2F1 USP53 TSPAN19 LRRIQ1 SLC2A4 BTBD3 ZNF180 SHROOM3 NUFIP2 PACRGL ZNF250 RAB34 PWWP3A PNRC1 CHD8
BCAT1 CTH CDH6 SPRING1 RNFT2 RBBP9 CHMP7 LDB1 RAB4B TAX1BP3 PAXBP1 EMC6 RABGAP1L CALR3 C19orf44 HOXA9 KMT5C SMARCA2 ZSCAN31 PHLDB2 MRPS30 FEM1A ARHGAP24 HNRNPC FZD1
UBTD2 EIF1AX ADGRA1 SALL2 RGS12 C2CD4D LNX1 MCM7 AP4M1 RAPGEF5 FAM76B CEP57 H4C9 MAP1B MRGPRX3 PTX3 TMX2 RTRAF MED19 TRIB1 UBR2 HES6 IPO4 SERPINB6 OR13C2
GBA1 TBC1D10B OLIG3 NARF MYL11 PEX11G PLEKHA5 NHSL3 ERV3-1-ZNF117 ERV3-1 PGM2L1 MAST4 GTF2H4 NUP214 COX8A ETFDH C4orf46 ZSCAN10 OGT BAZ2A ZNF84 MAD2L1BP GTPBP2 TMEM132A IGFBP2
YIPF3 POLR1C CYP4F11 KCNMB2 TSTD2 NCBP1 CCPG1 PIERCE2 ARHGEF19 ZNF474 ACSBG2 GAS2L3 DDX31 TPCN1 DRC10 RPUSD4 SIRAL1 SAPCD2 PBX1 CRISPLD1 XAB2 CITED2 ZBED5 SMC4 IFT80
DPP4 KANSL1L TSPAN13 GID4 ATPAF2 FMNL3 MTUS1 ZNF3 ZNF101 MEIG1 PQBP1 TIMM17B NELFCD VAPB TCF20 TAL1 SLAIN1 KXD1 KCTD6 ITGB8 IFT27 BTG1 GOLPH3L CCL26 GRIN3A
ANKRD65 SLC4A2 NR2F1 CDK5 ANKRD6 MCTS1 EXOSC2 EEIG1 CLIP1 RNF44 LIFR SLC35G4 TCF7L2 IGF1 FGF19 APH1A ZNF273 PPP1R15A RBP1 CPSF4L MMRN1 CCAR1 RFX1 IGSF9 RND1
SRPRA HNRNPL FOXN3 PLEKHG2 PTPRZ1 CHMP4B CCDC171 TBC1D9 NEMF LYSMD3 USP54 MEGF9 CDK16 PRTFDC1 SEL1L GPBP1 MAP2 NLGN1 QPRT BPNT2 ZNF335 FNBP1L CPA5 CD300LB ZNF593
C1orf232 STAU2 ACTR2 GRAMD2B NDUFS7 CCDC172 BSDC1 ILF2 ZNF292 GGH RGSL1 CBX1 PRDM14 BMPR2 SCNN1A ST7 ZBTB20 PRKRIP1 KMT5A ZNF85 ZSCAN12 ABCB4 SPEM1 CLPB ADD2
RBPJ ZNF576 IRGQ RAB5C HIP1 TTC39B DOCK9 NCOA4 APPL2 ZHX3 ZNF8 PTPN12 ZIK1 SPTBN1 ZNF268 LMAN2L RAI14 DDX20 SEPTIN9 OXNAD1 DPH3 NTMT1 NODAL ZSCAN18 WTAP
SOD2 SLC4A7 UBE2T SUFU PTPRD MTHFD1 TOMM40L TGIF1 ERICH6B SMC3 MTDH METTL9 WDR33 DSE ZNF277 DOCK4 CIAO2A ABLIM1 TSPYL4 EIF3F LRRC23 NEK2 INSYN2B MAPK14 ZBTB38
REEP6 PCSK4 LDAH DACH2 ICE1 ENOX2 NDUFB4 CDK5RAP2 FXR1 LGR6 IGDCC3 XPC LSM3 EID3 NCLN KBTBD2 DYNLL1 NME7 BLZF1 SLC3A2 RIOX1 CLIC1 RBM47 VMP1 PTRH2
CENPA CPNE2 KDELR2 ZNF548 FRRS1L PIK3CA NDE1 NFASC CX3CL1 LMO4 ZNF737 FEZ2 ANK3 HLCS RIPOR3 MYO1B TTI2 TMEM220 EFCAB8 DCLRE1C C16orf78 DDA1 MEA1 KLHDC3 UFSP2
INTS12 GSTCD RAB11B NUBP1 ING4 ZNF286A WLS GNA12 DAOA CHD7 SLC25A25 CABYR SLC7A11 ARHGAP18 RRAGD GREB1 EIF4A2 LTBR MCM10 ANXA11 BEST3 TAGLN3 PTPRK NSMCE4A MLEC
CCDC124 TRIM38 ODF2 AP3M2 ZFAND6 NRL DCAF11 PBDC1 MFSD6 ACYP2 NIN ZNF92 GJA1 NSUN6 ARL5B PRCC CNIH4 RAD23B GPR137 EMID1 EVI5L SYNGR4 GLI2 ARMC3 ZFHX2
DAAM1 HAS3 ABCA1 CLCN5 BAZ1B VPS50 HEPACAM2 KHDRBS1 FRAT1 RBM22 ZMAT2 FAM194C ADPGK ZNF668 GHITM KIF3C BAMBI SLC6A9 HNRNPAB PTP4A1 C12orf57 AGPAT1 ZNF197 NAIF1 MRPS15
HK2 PANK2 DDX59 DYRK1B EXOSC5 BCKDHA KDM1A ZNF524 CAMKV PARP2 KNL1 RTN4 CCDC174 ATOH1 GBF1 RPA2 WARS1 BEND3 SLC35G3 ADGRL2 ZNF253 PPP1R2 TMEM33 SPPL2B LSM7
APC2 ALPL SLC12A7 NOL4 SOX15 FBRS FAM169A ANP32E ITFG2 FGF1 USPL1 EIF4E3 WDPCP VCPKMT CCNJ ASF1A APBA2 PCBP2 CELF2 CDC5L DCSTAMP BZW2 C2CD5 ACTR3 N4BP2L2

Factor: SOX2 (SRY-box transcription factor 2)
